Organism: Canis lupus familiaris
Source: Gene Ontology annotations
Aspect: molecular function
Evidence codes: IEA electronic annotation; ISS sequence or structural similarity

Genes annotated directly (1):
- UCP2 (uncoupling protein 2): enables, IEA; ISS

GO term: phosphate ion uniporter activity
Catalysis of the active transport of a phosphate ion across a membrane by a mechanism involving conformational change, where energy for active transport is derived from membrane potential if the solute is charged.
Identifier: GO:0140787
Parent terms: is a phosphate transmembrane transporter activity; is a membrane potential driven uniporter activity
